Organism: Homo sapiens
Source: miEAA, NPInter mature

microRNAs (16):
hsa-miR-202-3p, hsa-miR-3167, hsa-miR-3184-3p, hsa-miR-378a-5p, hsa-miR-378b, hsa-miR-378c, hsa-miR-378d, hsa-miR-378e, hsa-miR-378f, hsa-miR-378h, hsa-miR-378i, hsa-miR-384, hsa-miR-422a, hsa-miR-423-5p, hsa-miR-4644, hsa-miR-665

microRNA set: WNT3
